Organism: Homo sapiens
Source: miEAA, miRPathDB Reactome mature

microRNAs (2):
- hsa-miR-204-5p
- hsa-miR-22-3p

microRNA set: BDNF activates NTRK2 (TRKB) signaling
